Factor: Polr1a (polymerase (RNA) I polypeptide A)
Species: Mus musculus
Database: ChIP-Atlas target genes
Method: ChIP-seq peaks within 1 kb of the transcription start site, averaged over public experiments; at most 1,000 genes are listed

Genes ranked by mean peak score (4):
Sspn, Asmt, Oasl1, Speer4f2
